Organism: Homo sapiens
Source: Harmonizome dataset DepMap CRISPR Gene Dependency
Set type: cell line
Association: gene-cell line associations by sensitivity of cell line to gene knockdown
Measurement: relative cell proliferation

Genes (843):
PIP4K2A, SYCE1, BTBD1, TGFBR3, MICAL3, PDE1B, MARK3, MAPK7, PRSS57, MAP2K5, MAPK12, NXPH4, RNF149, OR2G2, BLTP1, SLC24A4, LARP4B, BNC2, FXYD5, ELF4, TRIM11, BTBD2, ETS1, CLPSL1, NUMB,
TGFBR2, UTRN, CLOCK, AKAP9, A4GALT, C1orf94, BMAL1, MECOM, ECHDC3, KAZALD1, FAR1, SYNJ2, TAX1BP1, SCT, ITGB1BP1, PPP4R3B, PPIC, TRIP4, MIOX, SMIM20, PDCD10, ALKBH1, LGMN, SEC14L1, KCNE2,
FAT2, PKNOX1, TEX12, PLA2G2E, NFAT5, AGPAT2, ZYX, BMP2K, TSSC4, TM9SF1, PEDS1, TRPV3, ZIC2, IP6K3, KRTAP10-2, CANX, OR2L3, SLC2A13, OSER1, PNPLA6, ALG9, HECA, TMEM184B, ANKRD10, KRT19,
NUP42, PUS3, RASSF5, TMCC1, ZNF157, VASP, FAT1, ZNF607, OR14A16, IRX4, OR14I1, MARCHF2, CRELD2, ACKR5, AKAP13, AMT, HOXB2, LHCGR, MYOF, RBM26, DEFB136, RFNG, GPR135, FMNL2, KLHL25,
TGFBR1, FAM219B, SLC28A1, SLC31A2, PRDM16, OR51B6, FBXO15, FOXQ1, FAM217A, ASTN1, RNF207, YWHAQ, VKORC1, DOCK5, ZFHX3, PARP14, MCAM, CLIP4, ALG3, KRT14, HDAC8, OR1J1, TEX19, ITGAE, PEAK1,
NKX2-8, ZBED6, FBXL8, RSAD2, NBEAL1, BICDL1, EDAR, EEF1E1, PCDH8, DENND2D, PYCR3, ABCB4, TSPEAR, HMG20A, SRMS, UTS2R, ABCA2, IFNA1, OR5T1, SLC2A7, ZNF410, ELAVL4, FES, MAP3K20, DYNC1LI2,
KRT81, CABIN1, KCNA5, SLC34A3, TNNI3K, MPI, DOCK7, WDR62, EPG5, ESAM, NCMAP, CPEB3, YES1, NUDT14, GALNT7, BEST4, WBP1L, COA8, YTHDF1, UBN1, VPS8, PRR11, PLEKHA7, RALGAPB, FOXE3,
SEPTIN14, CEBPB, C6orf136, ODC1, MYO16, NPHP3, TSSK2, WWP2, MGRN1, XAF1, CD8A, GPR150, ASH1L, CA13, PABPN1L, FAM174C, UCN3, SSTR1, XPO4, SYNGR2, SERPING1, AXIN1, FAM229B, PNRC1, MAP7D1,
NAV2, GMEB1, CPA5, MESD, ERAP2, TLE6, ZNF479, KLHL4, EPCAM, DNAJC22, NKD2, RAB8A, NPDC1, VEGFA, HMGCS2, IQCJ, HEATR6, NSFL1C, TPCN2, OR4A16, SPMIP4, IL36RN, ALG12, RNF25, RFLNA,
TICAM2, PIM3, GLRX, LRTM1, PCDHGB6, ADNP2, IDH3G, SLC15A2, MNMIP1, PPP1R26, HOXD1, PCDH1, TTLL4, APOA4, PLEKHS1, CD151, OR13C4, SCRN1, PTP4A2, PIF1, CYB5R1, GLS, PRKAR2A, GASK1B, RTL9,
STUM, SPRN, VCPIP1, USP17L10, UBE2D4, MRFAP1, AHSP, C12orf75, EPB41, NEIL3, BTG1, CLN6, ZNF263, GPR20, NT5C, FOXK2, NCSTN, DCN, DDX19B, KIRREL2, GOLIM4, SLC4A3, SRSF4, TRIM17, GALNT4,
NKX6-2, C14orf180, ARL6IP1, VIT, TMC2, NCOA5, TBC1D22A, LIMA1, DCAF4L1, HTN3, ZEB1, SERTAD2, ALG6, FAM117A, MLYCD, NANS, NDFIP2, TOX2, EPHB2, PALLD, UBAC1, VWA8, RECQL5, MTR, CD40,
MMACHC, TRAF7, GRID1, KRT2, OR4C6, ASCC2, SOBP, RMDN1, SLC68A1, CYP1B1, SUV39H2, PDIA3, RUBCN, OR9I1, ERBIN, OR11L1, ANXA4, C22orf42, TMED4, BCAR1, STK16, HOPX, SLC35D2, SLC16A5, TRERF1,
ACADVL, THTPA, USP19, PPP1R12C, FYTTD1, OR51I2, KMT2A, ATRX, PITPNM3, FAM177B, ASF1A, PCSK4, CPXCR1, OR13G1, TSC22D1, FASTKD4, SNCAIP, OR2G6, NRDC, STK11, AIDA, FOXF2, ATAD1, PTGDR, CERS1,
LHX3, ZNF385A, PCARE, OR2K2, TEAD4, AGPS, BZW1, SLC35G5, SEL1L, TANGO2, ZNF554, SLC2A2, KCNK17, CYP7A1, JMJD4, THOP1, EYA3, OR10G8, SZRD1, OTOP2, ZIC1, MYLK4, MPDU1, SMCP, MEIOB,
RIMBP3, RBM33, PDK1, CISH, ALOX12B, SNRK, SYNDIG1L, OR10P1, USF2, HCRT, PRRX2, IKBIP, TCIRG1, ELAPOR1, ZFAND4, OR4D5, RTP1, TMIE, DNAH12, YWHAB, VAV3, IGFBP1, TMEM187, RINL, GANAB,
PSENEN, BRK1, OPRK1, IGSF21, MTTP, MRGPRX2, SLC61A1, SLC7A10, TSPAN7, OAT, COL6A3, EBPL, GNRH1, HSP90AA1, OR10G7, SEC14L3, COX8A, ARSA, TRIM56, BAZ2A, DDRGK1, UCK2, KHDRBS1, ADHFE1, PCYT2,
LHX5, GNGT2, NKX2-5, ZNF707, CBX4, CXCR2, SLC35B3, ANKRD39, SNAI3, NACC2, KPNA3, ZNF785, TMEM51, KCNE3, PDIA2, CORT, EDRF1, SLC8A1, USF1, FAM114A1, OPN3, L3HYPDH, VAX2, MGAT5B, TPRX1,
CDRT15L2, MANSC1, RAB9B, CLDN12, GLIS3, NEUROG2, RAD51AP2, ZNF503, CALY, IL17C, VPS26B, CDC25B, PGLYRP2, MTHFR, SFXN3, PIEZO1, PXDC1, CX3CL1, MIF4GD, PRRT1, SOX18, CFH, B3GAT2, CLEC2D, DIDO1,
BTC, PTGER4, SERINC2, MYL7, AGK, GSC2, SMIM24, CNOT6L, RNF141, ADM, OR8H1, GSC, CCDC185, TLK1, ULK4, OR2Y1, PLEKHG2, NOXO1, NTSR2, AKAP4, UQCC2, YWHAG, EFCAB12, OR2J2, CHST11,
RNF10, OSM, SLC37A3, ZBTB47, ADRB3, SNX3, NONO, FLRT1, HS3ST5, GGNBP2, PYGL, NSUN5, CD3D, PRKAR1A, SHFL, C8G, CSRP3, CWH43, SEPTIN5, OR2T4, GGN, ZFP42, DERL1, RBM18, NCOR2,
FSTL5, PEMT, HCCS, DPM3, UAP1, DCD, TIPE3, STT3A, RALGAPA1, NPY2R, ILKAP, TEAD1, RTN2, MAPK6, PEX7, MYBPH, GSTA5, THRA, PNPLA7, ZGPAT, PPP1R13L, OR5K4, SMURF1, CEACAM5, GRP,
HPN, TGFBRAP1, MORC4, PTPN1, SV2B, IFT56, UNC5A, TMOD2, SCUBE1, RAB17, CACNB4, DNAJC25, MBD6, ERO1A, TRAPPC2L, PAPLN, DPP10, DPM2, NR5A1, OR52E8, SCAMP5, PCGF1, SFI1, CGAS, TRAPPC13,
GPR34, CCDC121, SPNS1, ABI1, AKR7A2, THADA, ARPC5L, MYO1G, ELMO2, NR1D1, ZNF467, RC3H1, OR2M7, ZNF320, DDX60, CCDC40, NR1H3, SBF1, GUCD1, ZBTB32, NKAPD1, PDF, NFKBID, TMEM39B, FGD2,
SPCS1, ZNF70, SEC14L5, PCCB, SSX7, RBP2, FHIP2A, FURIN, BRAP, NLGN2, ERICH3, LLGL1, KHDC1, MAP6, GAREM2, HES4, GPRC5D, MINDY2, FOXO3B, SLC25A2, TSPAN4, PCLAF, SLC7A11, CCDC85A, ZNF280A,
PXN, SH2D3A, GPR18, HOXC6, KDELR1, PGM3, TRIM72, LBX2, RHCG, GATA5, CDCA4, DZANK1, CMTR2, PLPPR5, PADI2, NUDT10, FAM170B, FXR1, IPO5, SLC18B1, SECTM1, UBL3, KRTAP4-5, DMTN, CCDC28B,
DENND6B, DIAPH2, MESP2, SIRPD, IGSF9, SNX20, FLAD1, CPAP, EIPR1, CNPY1, SLC7A8, DYRK1A, RALGAPA2, ADCK5, KRT39, CYP4B1, CRISP1, PPP1R35, ZNF580, GPATCH11, PLXNB3, RSRC2, RAPGEF4, CARD9, MEMO1,
CSTPP1, TMEM92, IRGQ, B3GALNT1, PITHD1, PCIF1, H2BC26, HNRNPA2B1, KCNJ5, PMAIP1, ZMIZ2, PAIP2B, ARHGAP26, TCERG1L, SAMD4B, ATOH8, ATXN2L, TM2D3, HOXB13, TRPV4, MFSD6, TRPC7, IFNB1, DSEL, KMT5B,
KLHL20, OCRL, NDUFS6, TEX44, FMN2, DNAJA4, PELI2, ELMO1, BAX, EREG, PIGL, POR, MAL, KRT6A, WFS1, RSU1, PROSER2, CALD1, FZR1, PRKCQ, ZNF592, NFAM1, LYPD5, RB1CC1, CHD9,
FRK, ENTPD7, TMEM35A, PTPDC1, PLD5, HTR1A, RRH, UXS1, NEFH, YTHDF2, ARHGAP24, RCC2, OR8J1, MED23, SRRD, NOD1, TOR2A, PCDHA10, WDFY3, CHL1, DOT1L, CCDC97, KDM3A, TRAPPC12, IFNLR1,
CACNA1H, C11orf91, TTC36, FSTL4, NIPSNAP2, PFKM, DDA1, DET1, FRAT2, SLC12A3, PDE3B, VCPKMT, AXL, MFAP2, B2M, MED16, SS18L1, MARCHF6, MAEA, ADGRG4, CNOT10, PAWR, NPB, SLC25A25, PSEN1,
CCS, RAPGEF1, RAB27A, PM20D1, CAPS, PLEKHJ1, PYROXD2, RDH5, LCN6, CS, FAM120A, SELENOO, NFU1, AP4M1, ICMT, DPM1, NFE2L2, CABLES2, SULT1A1, CHRNA5, PAIP1, CDH26, PCK2, SLC39A5, PNCK,
SLC7A5, TSHZ1, OR2AP1, SPSB3, MXRA5, PRMT2IP, ORAI2, TMEM108, KAT6A, VWC2, SNAI2, MDK, TMPRSS4, FOXK1, TNS3, PRAM1, HRH2, CCR7, SLTM, NCOA4, HNRNPR, UFC1, EVI5, PRTN3, ETAA1,
GNPNAT1, ONECUT3, SH2B1, FBLN5, OR2M5, XBP1, OR5B21, TMEM132B, XPC, SELENOS, ALG5, ADAMTS20, ZNF148, FAAH, CYB5R4, PRSS37, SHISA6, SNX11

Set: TGBC52TKB
Ampullary Carcinoma cell line (Cancer Dependency Map)
Link: https://depmap.org/portal/cell_line/ACH-001862
